Organism: Saccharomyces cerevisiae
Source: YeastEnrichr library GO Biological Process 2018
Set type: genes annotated to a Gene Ontology biological process

Genes (12):
AIM14 CDC42 LST8 MDM20 NAT3 RHO1 RHO2 RHO3 RHO4 RSP5 SAC7 TSC11

Gene list: regulation of actin filament-based process (GO:0032970)
